# adrenomedullin receptor signaling pathway

Organism: Danio rerio
Source: Gene Ontology annotations
Aspect: biological process
Evidence codes: IBA biological aspect of ancestor

The series of molecular signals initiated by an extracellular adrenomedullin combining with a dimeric adrenomedullin receptor on the surface of the target cell.

Genes annotated directly (3):
- admb (adrenomedullin b): involved in, IBA
- adma (adrenomedullin a): involved in, IBA
- adm2b (adrenomedullin 2b): involved in, IBA

Identifier: GO:1990410
Synonyms: AM receptor signaling pathway
Parent terms: is a calcitonin family receptor signaling pathway
